Organism: Homo sapiens
Source: DoRothEA, low-confidence levels D and E
Confidence scale: A (highest, curated) to E (lowest, predicted from motifs or co-expression)

Confidence E, positive mode of regulation (184):
RPUSD1, RUFY3, NCBP2AS2, RND1, INO80D, H2AJ, BBS9, CNKSR3, IVNS1ABP, ZNF609, CFAP54, ADNP2, GAN, SETD5, HELB, HAPSTR1, HIVEP2, GPR18, TRAPPC10, GEM, SUV39H1, ZNF484, SCAF4, ZNF410, EPRS1,
AEBP2, NUP58, ZMYM5, RLIM, GNA13, CCSER1, HSPA1B, LIG3, WDPCP, OXLD1, RNF169, NAA25, UBA6, MT-ND6, ZBTB43, CHSY1, BORCS5, NBEAL1, FAM32A, CDK12, PRRC2C, UAP1, MORC3, HUS1, RNF122,
HNRNPA3, RBM14-RBM4, SDE2, ZBTB20, PALM2AKAP2, MATR3, GNL3L, TAF1D, USP31, MKLN1, MIDEAS, NFYA, PUM3, NDEL1, PPRC1, MSRB1, ATXN7, PGAP1, TMEM212, PDE10A, NFE2L2, ANGPTL3, PPIL4, GDAP2, REL,
S1PR3, NUFIP2, F8A1, NFAT5, YTHDC1, ASB13, FUBP1, KDM5A, PVR, HPS6, STC1, KIF27, RLF, USP37, MT-ND5, TNFRSF10A, NAA35, OTULIN, TRA2B, CCNK, JMJD1C, PHC3, NAF1, SPATA6L, SLC2A3,
CCNT1, PELI1, ANKHD1, PSKH1, PTP4A1, HINT2, RAPH1, OTUD6B, CCDC9, GBP1, B4GALT3, BHLHE40, TBCC, ZC3H15, ZBTB21, ANKRD37, ZBED6, SLC71A3P, NAMPT, EIF4A1, DDX47, PPP1R15A, ATXN2, USP36, CXCL3,
STX17, RASGRP1, ATAD2B, AKT1S1, KIAA1328, JMJD6, CHORDC1, HSPD1, MT-CO1, RPE, KAT6A, PLSCR1, CDK17, INTS6, MAFF, PEX11B, AGO2, RBM12B, OTUD4, AFF4, ZNF841, MIPOL1, ATF3, UBE2V1, RNF26,
CBARP, ARRDC3, POLR3D, VPS18, ELK4, DHX15, EBLN2, ARL5B, TRAF6, ECD, ZDHHC24, HILPDA, ZNF805, STK16, GDF15, TSC22D2, DCUN1D3, SRSF3, PIBF1, PTBP3, NOCT, BTBD6, COG5, CCNL1, DNAJB1,
RBKS, IFRD1, H2BC18, MID2, INVS, U2AF1, VEGFA, RBM15, AFG2A

Transcription factor: ZNF460 (zinc finger protein 460)
